microRNA set: GPBP1L1
Species: Homo sapiens
Database: miEAA, NPInter precursor

microRNAs (3):
- hsa-mir-320a
- hsa-mir-421
- hsa-mir-6838
